Structure: organism (part 1 of 16)
Species: Drosophila melanogaster
Database: Alliance of Genome Resources curated wild-type expression
Description: An individual member of the species Drosophila melanogaster.
Identifier: FBbt:00000001
Parent terms: is a multicellular structure
Child terms with annotated genes: tagma (6524); embryo (4362); larva (4989); prepupa (2); pupa (51); adult (6896); organ system (7126); male organism (1748); female organism (1141); midline (4)
Further genes annotated only to more specific terms: 4496

Genes expressed here (5138):
- CG12723: (embryonic stage 3, RNA in situ); (embryonic cycle 3, RNA in situ); 10 more
- CG4045: (embryonic stage 3, RNA in situ); (embryonic stage 1, RNA in situ); 10 more
- CG5174: (embryonic stage 7, RNA in situ); (embryonic cycle 5, RNA in situ); 14 more
- CG1227: (embryonic cycle 4, RNA in situ); (embryonic stage 6, RNA in situ); 10 more
- Tfb1 (Transcription factor B1): (embryonic cycle 8, RNA in situ); (embryonic stage 14, RNA in situ); 21 more
- corto: (embryonic cycle 6, RNA in situ); (embryonic stage 5, in situ reporter) PMID:2827169; 25 more
- ReepA: (embryonic stage 1, RNA in situ); (embryonic cycle 5, RNA in situ); 20 more
- wmd: (embryonic stage 7, RNA in situ); (embryonic stage 10, RNA in situ); 20 more
- gd: (embryonic cycle 8, western) PMID:9618496; (embryonic cycle 7, western) PMID:9618496; 32 more
- dgt5: (embryonic stage 9, RNA in situ); (embryonic stage 8, RNA in situ); 14 more
- Roc1b: (early third instar larval stage, RT-PCR) PMID:12062088; (prepupal stage, RT-PCR) PMID:12062088; 41 more
- VhaSFD: (embryonic stage 5, RNA in situ); (embryonic stage 4, RNA in situ); 14 more
- Atox1: (embryonic stage 4, RNA in situ); (embryonic stage 1, RNA in situ); 10 more
- MED22: (embryonic stage 6, RNA in situ); (embryonic cycle 6, RNA in situ); 10 more
- CG14711: (embryonic stage 16, RNA in situ); (embryonic stage 14, RNA in situ); 20 more
- Atg18a: (embryonic stage 9, RNA in situ); (embryonic stage 1, RNA in situ); 9 more
- Dlc90F: (embryonic cycle 3, RNA in situ); (embryonic cycle 4, RNA in situ); 14 more
- nudE: (embryonic cycle 7, RNA in situ); (embryonic cycle 6, RNA in situ); 7 more
- BNIP3: (embryonic stage 9, RNA in situ); (embryonic stage 10, RNA in situ); 7 more
- kto: (larval stage, immunohistochemistry) PMID:12835386
- dhd: (embryonic cycle 6, RNA in situ); (embryonic cycle 5, northern) PMID:7516301; 31 more
- eg: (embryonic stage 3, RNA in situ); (embryonic stage 6, RNA in situ); 10 more
- Cont: (embryonic stage 1, RNA in situ); (embryonic stage 8, RNA in situ); 14 more
- Ttc7: (embryonic cycle 3, RNA in situ); (embryonic cycle 8, RNA in situ); 16 more
- Wnt5: (embryonic stage 5, northern) PMID:1425336
- Muc68D: (third instar larval stage, RT-PCR) PMID:18725942
- MBD-R2: (embryonic stage 9, RNA in situ); (embryonic stage 4, RNA in situ); 20 more
- caup: (pharate adult stage P11(ii), northern) PMID:8620542; (early third instar larval stage, northern) PMID:8620542; 41 more
- CG4854: (embryonic cycle 7, RNA in situ); (embryonic cycle 8, RNA in situ); 10 more
- Paf-AHalpha: (embryonic cycle 8, northern) PMID:10737922; (late third instar larval stage, northern) PMID:10737922; 38 more
- l(2)05287: (embryonic stage 11, RNA in situ); (embryonic stage 16, RNA in situ); 20 more
- gb: (embryonic stage 7, RNA in situ); (embryonic cycle 5, RNA in situ); 14 more
- Rbf2: (embryonic stage 6, RNA in situ); (embryonic cycle 6, RNA in situ); 14 more
- Mpv17 (Mitochondrial inner membrane protein MPV17): (embryonic stage 6, RNA in situ); (embryonic stage 2, RNA in situ); 10 more
- CG3065 (uncharacterized protein): (embryonic stage 14, RNA in situ); (embryonic stage 12, RNA in situ); 20 more
- Bap111 (Brahma associated protein 111kD): (embryonic cycle 8, western) PMID:11331758; (embryonic stage 9, RNA in situ); 52 more
- Sod2: (day 1 of adulthood, RT-PCR) PMID:12934716; (embryonic cycle 3, RNA in situ); 15 more
- CG9896: (embryonic cycle 8, RNA in situ); (embryonic stage 2, RNA in situ); 10 more
- Tmtc3: (embryonic stage 5, RNA in situ); (embryonic stage 2, RNA in situ); 14 more
- SrpRalpha: (embryonic stage 15, northern) PMID:8360279; (embryonic cycle 5, RNA in situ); 37 more
- CG8312: (embryonic cycle 3, RNA in situ); (embryonic stage 1, RNA in situ); 7 more
- CG15715: (embryonic stage 4, RNA in situ); (embryonic stage 5, RNA in situ); 20 more
- Ipo9: (embryonic stage 6, RNA in situ); (embryonic stage 1, RNA in situ); 14 more
- CG6073: (embryonic stage 2, RNA in situ); (embryonic cycle 8, RNA in situ); 7 more
- Srp19: (embryonic cycle 7, RNA in situ); (embryonic stage 12, RNA in situ); 20 more
- CG7794: (embryonic stage 5, RNA in situ); (embryonic cycle 4, RNA in situ); 10 more
- sna: (early extended germ band stage, in situ reporter) PMID:1644293; (embryonic stage 5, immunohistochemistry) PMID:22791891; 13 more
- RpS15Aa: (embryonic stage 14, RNA in situ); (embryonic cycle 5, RNA in situ); 20 more
- Rpn6: (embryonic stage 7, RNA in situ); (embryonic stage 4, RNA in situ); 16 more
- Rpn7: (embryonic cycle 8, RNA in situ); (pharate adult stage P11(ii), western) PMID:19654212; 63 more
- CG4496: (embryonic cycle 3, RNA in situ); (embryonic cycle 4, RNA in situ); 7 more
- Coq8: (embryonic cycle 5, RNA in situ); (embryonic stage 16, RNA in situ); 20 more
- Tcs5: (embryonic stage 14, RT-PCR) PMID:23444356; (embryonic stage 4, RT-PCR) PMID:23444356; 18 more
- CG3223: (embryonic stage 10, RNA in situ); (embryonic stage 3, RNA in situ); 14 more
- Uck: (embryonic stage 2, RNA in situ); (embryonic cycle 4, RNA in situ); 7 more
- Snx1: (embryonic stage 16, RNA in situ); (embryonic cycle 6, RNA in situ); 11 more
- crq: (embryonic cycle 8, RNA in situ); (embryonic cycle 6, RNA in situ); 7 more
- Jheh2: (embryonic stage 4, RNA in situ); (embryonic stage 1, RNA in situ); 10 more
- Snm1 (Snm1): (embryonic stage 1, RNA in situ); (embryonic cycle 4, RNA in situ); 7 more
- CG5662: (embryonic stage 5, RNA in situ); (embryonic cycle 7, RNA in situ); 10 more
- wls: (embryonic cycle 7, RNA in situ); (embryonic cycle 5, RNA in situ); 10 more
- tapas: (embryonic stage 3, RNA in situ); (embryonic cycle 3, RNA in situ); 7 more
- CG15073: (embryonic cycle 3, RNA in situ); (embryonic stage 9, RNA in situ); 20 more
- Syx1A: (embryonic cycle 4, RNA in situ) PMID:8978057; (embryonic stage 15, RNA in situ); 32 more
- Rs1: (embryonic cycle 5, RNA in situ); (embryonic stage 10, RNA in situ); 14 more
- por: (embryonic cycle 5, RNA in situ); (embryonic stage 3, RNA in situ); 7 more
- asRNA:CR46470: (embryonic stage 5, RNA in situ) PMID:30393032
- Tsc1: (embryonic stage 8, RNA in situ); (embryonic stage 16, RNA in situ); 20 more
- CG13887: (embryonic stage 16, RNA in situ); (embryonic stage 14, RNA in situ); 20 more
- Rgl: (pupal stage P5, northern) PMID:12529414; (embryonic stage, northern) PMID:12529414; 54 more
- CG1663: (embryonic stage 1, RNA in situ); (embryonic cycle 4, RNA in situ); 17 more
- gukh: (embryonic stage 15, RNA in situ); (embryonic cycle 3, RNA in situ); 20 more
- REPTOR: (embryonic stage 16, RNA in situ); (embryonic stage 8, RNA in situ); 17 more
- CG2931: (embryonic stage 14, RNA in situ); (embryonic stage 10, RNA in situ); 20 more
- hbn: (embryonic cycle 7, RNA in situ); (embryonic cycle 8, RNA in situ); 7 more
- CG8944: (embryonic stage 7, RNA in situ); (embryonic stage 12, RNA in situ); 20 more
- Rcd-1: (pharate adult stage P15, in situ reporter) PMID:22543869; (pharate adult stage P11(i), in situ reporter) PMID:22543869; 42 more
- mRpL46: (embryonic stage 6, RNA in situ); (embryonic stage 2, RNA in situ); 16 more
- blp: (embryonic stage 7, northern) PMID:11179663; (embryonic cycle 4, northern) PMID:11179663; 33 more
- CG14764: (embryonic cycle 3, RNA in situ); (embryonic stage 3, RNA in situ); 10 more
- CG1620: (embryonic cycle 3, RNA in situ); (embryonic stage 2, RNA in situ); 10 more
- CycJ: (embryonic cycle 5, RNA in situ); (embryonic cycle 4, RNA in situ); 11 more
- stich1: (embryonic stage 16, RNA in situ) PMID:11102367; (embryonic stage 13, RNA in situ) PMID:11102367; 4 more
- Pus10: (embryonic cycle 4, RNA in situ); (embryonic stage 3, RNA in situ); 7 more
- CG14014: (embryonic stage 4, RNA in situ); (embryonic stage 5, RNA in situ); 1 more
- CycB: (embryonic stage 4, RNA in situ); (embryonic stage 3, RNA in situ) PMID:17923096; 39 more
- Acox3: (embryonic stage 6, RNA in situ); (embryonic stage 7, RNA in situ); 16 more
- dmt: (embryonic stage 5, RNA in situ) PMID:11102367; (embryonic stage 11, RNA in situ) PMID:11102367
- Dsp1: (embryonic cycle 7, RNA in situ); (embryonic stage 7, RNA in situ); 23 more
- Sry-alpha: (embryonic stage 6, in situ reporter) PMID:12483222; (embryonic cycle 14, RNA in situ) PMID:8287797; 16 more
- Nep4: (third instar - partially cleared gut stage, western) PMID:19880729; (pharate adult stage P12(ii), northern) PMID:19880729; 143 more
- Lcp1: (wandering third instar larval stage, northern) PMID:6168386
- swm: (embryonic stage, RNA in situ) PMID:18245841
- Ide: (pharate adult stage P14, RT-PCR) PMID:24430872; (larval stage, RT-PCR) PMID:24430872; 41 more
- Toll-6 (Toll-6): (embryonic stage 1, RNA in situ); (embryonic cycle 3, RNA in situ); 9 more
- CG9917: (embryonic stage 5, RNA in situ); (embryonic stage 1, RNA in situ); 10 more
- RpL22-like: (embryonic stage, RT-PCR) PMID:21138957; (adult stage, RT-PCR) PMID:21138957; 1 more
- Svil: (embryonic stage 2, RNA in situ); (embryonic stage 6, RNA in situ); 14 more
- Ubqn: (embryonic stage 8, RNA in situ); (P-stage, western) PMID:19654212; 62 more
- angel (angel): (embryonic stage 3, RNA in situ); (embryonic stage 9, RNA in situ); 18 more
- MRG15: (embryonic stage 7, RNA in situ); (embryonic cycle 4, RNA in situ); 14 more
- Daxx: (pupal stage, RT-PCR) PMID:17933869; (adult stage, RT-PCR) PMID:17933869; 43 more
- Spase12: (embryonic stage 13, RNA in situ); (embryonic stage 15, RNA in situ); 4 more
- CG1344 (uncharacterized protein): (embryonic stage 2, RNA in situ); (embryonic cycle 8, RNA in situ); 10 more
- RpL8 (Ribosomal protein L8): (embryonic cycle 6, RNA in situ); (embryonic stage 6, RNA in situ); 20 more
- CG42748 (uncharacterized protein): (embryonic cycle 8, RNA in situ); (embryonic stage 6, RNA in situ); 20 more
- armi: (embryonic cycle 8, RNA in situ); (embryonic cycle 7, RNA in situ); 7 more
- tna: (embryonic stage 11, RNA in situ); (embryonic stage 7, RNA in situ); 20 more
- MEP-1: (embryonic cycle 6, western) PMID:19165147; (embryonic stage 6, western) PMID:19165147; 21 more
- CG11560 (uncharacterized protein): (embryonic cycle 7, RNA in situ); (embryonic cycle 5, RNA in situ); 10 more
- CG8142: (embryonic stage 2, RNA in situ); (embryonic cycle 4, RNA in situ); 12 more
- TwdlM: (embryonic cycle 4, RNA in situ); (embryonic stage 2, RNA in situ); 7 more
- Csl4: (embryonic cycle 4, RNA in situ); (embryonic stage 5, RNA in situ); 14 more
- CG4679: (embryonic stage 7, RNA in situ); (embryonic cycle 6, RNA in situ); 20 more
- Kap-alpha1: (embryonic stage 1, RNA in situ); (embryonic cycle 6, RNA in situ); 10 more
- her: (embryonic stage 7, RNA in situ); (embryonic stage 12, RNA in situ); 16 more
- CG13398: (embryonic cycle 4, RNA in situ); (embryonic stage 1, RNA in situ); 10 more
- Prp16: (embryonic stage 6, RNA in situ); (embryonic cycle 4, RNA in situ); 16 more
- eIF4B: (embryonic stage 13, RNA in situ); (embryonic stage 10, RNA in situ); 20 more
- Hey: (embryonic stage 6, RNA in situ); (embryonic stage 7, RNA in situ); 5 more
- Ist1: (embryonic cycle 8, RNA in situ); (embryonic stage 2, RNA in situ); 20 more
- fy (fuzzy): (third instar larval stage, northern) PMID:9374400; (pharate adult stage P14, northern) PMID:9374400; 50 more
- Lcp4: (wandering third instar larval stage, northern) PMID:6168386
- COX5A: (embryonic stage 12, RNA in situ); (embryonic stage 2, RNA in situ); 20 more
- Cyp4ae1 (Cytochrome P450 4ae1): (embryonic stage 1, RNA in situ) PMID:19289821; (embryonic stage 2, RNA in situ) PMID:19289821
- DhpD: (embryonic cycle 3, RNA in situ); (embryonic stage 2, RNA in situ); 7 more
- Spred: (embryonic cycle 7, RNA in situ); (embryonic stage 13, RNA in situ); 11 more
- CG18273: (embryonic stage 2, RNA in situ); (embryonic cycle 6, RNA in situ); 20 more
- CR44003: (embryonic stage 12, RNA in situ); (embryonic stage 3, RNA in situ); 20 more
- Synj: (larval stage, northern) PMID:14622578; (adult stage, northern) PMID:14622578; 1 more
- elm: (embryonic stage 2, RNA in situ); (embryonic stage 5, RNA in situ); 10 more
- Antp: (embryonic stage 5, RNA in situ) PMID:22393361; (embryonic stage 4, RNA in situ) PMID:22393361; 1 more
- DCTN4-p62 (Dynactin 4, p62 subunit): (embryonic stage 4, RNA in situ); (embryonic cycle 8, RNA in situ); 10 more
- Ank2: (P-stage, northern) PMID:10844021; (embryonic stage 15, northern) PMID:10844021; 3 more
- Gen: (embryonic stage 5, RNA in situ); (embryonic cycle 8, RNA in situ); 14 more
- CG3719: (embryonic stage 10, RNA in situ); (embryonic stage 2, RNA in situ); 20 more
- CG2493: (embryonic stage 2, RNA in situ); (embryonic stage 9, RNA in situ); 16 more
- SkpA: (embryonic stage 1, RNA in situ); (embryonic stage 3, RNA in situ); 20 more
- Rpt3: (third instar - uncleared gut stage, western) PMID:19654212; (second instar larval stage, western) PMID:19654212; 41 more
- jing: (embryonic stage 13, RNA in situ); (embryonic cycle 4, RNA in situ); 18 more
- Rpt1: (embryonic cycle 7, RNA in situ); (embryonic stage 11, RNA in situ); 20 more
- mRpL22 (mitochondrial ribosomal protein L22): (embryonic stage 4, RNA in situ); (embryonic stage 13, RNA in situ); 20 more
- Slbp: (embryonic stage 5, RNA in situ); (embryonic cycle 6, RNA in situ); 31 more
- Pp1-Y2: (P-stage, RT-PCR) PMID:20632030; (adult stage, RT-PCR) PMID:20632030
- CG3760: (embryonic stage 6, RNA in situ); (embryonic stage 8, RNA in situ); 20 more
- CG11836: (embryonic cycle 7, RNA in situ); (embryonic stage 1, RNA in situ); 7 more
- NELF-B: (embryonic stage 14, RNA in situ); (embryonic stage 10, RNA in situ); 20 more
- bru2: (embryonic cycle 5, RNA in situ); (embryonic cycle 7, RNA in situ); 10 more
- mir-3: (embryonic stage 4, in situ reporter) PMID:16249329; (embryonic stage 5, in situ reporter) PMID:16249329; 4 more
- CG14641: (embryonic cycle 6, RNA in situ); (embryonic stage 9, RNA in situ); 14 more
- sgl: (embryonic cycle 4, RNA in situ) PMID:9217004; (embryonic cycle 8, RNA in situ) PMID:9217004; 26 more
- klu: (embryonic stage 14, RNA in situ); (embryonic stage 15, RNA in situ); 7 more
- Tsp66E: (embryonic stage 1, RNA in situ); (embryonic cycle 7, RNA in situ); 7 more
- Zyx: (embryonic stage 15, RNA in situ); (embryonic cycle 5, RNA in situ); 20 more
- Clp: (embryonic cycle 3, RNA in situ); (embryonic stage 7, RNA in situ); 34 more
- botv: (embryonic stage 4, RNA in situ); (embryonic stage 2, RNA in situ); 14 more
- Stam: (embryonic cycle 7, RNA in situ); (extended germ band stage, northern) PMID:10231582; 32 more
- dj-1beta: (embryonic cycle 7, RNA in situ); (embryonic cycle 4, RNA in situ); 10 more
- for: (embryonic stage 6, RNA in situ); (embryonic cycle 7, RNA in situ); 11 more
- Rab30: (embryonic cycle 4, RNA in situ); (embryonic cycle 5, RNA in situ); 20 more
- rumi: (embryonic cycle 7, RNA in situ); (embryonic stage 2, RNA in situ); 7 more
- p115: (embryonic stage 16, RNA in situ); (embryonic stage 13, RNA in situ); 20 more
- ImpL1: (prepupal stage P3, northern) PMID:20803583; (prepupal stage P4(i), northern) PMID:20803583; 2 more
- mts: (embryonic cycle 9, northern) PMID:1320961; (embryonic stage 9, northern) PMID:1320961; 76 more
- Cdk8: (embryonic stage 8, RNA in situ); (embryonic stage 4, RNA in situ); 16 more
- mir-14: (embryonic stage 13, RNA in situ) PMID:16330759
- Ilp5: (pharate adult stage P10, RT-PCR) PMID:20059956; (pupal stage P5, RT-PCR) PMID:20059956; 23 more
- Atg4a: (embryonic stage 15, RNA in situ); (embryonic stage 2, RNA in situ); 20 more
- Hcs: (embryonic stage 3, RNA in situ); (embryonic cycle 6, RNA in situ); 7 more
- Cngl: (pupal stage, RT-PCR) PMID:10886412; (embryonic stage, RT-PCR) PMID:10886412; 25 more
- TMEM216: (embryonic cycle 7, RNA in situ); (embryonic cycle 5, RNA in situ); 7 more
- Nf-YC: (embryonic stage 8, RNA in situ); (embryonic stage 10, RNA in situ); 20 more
- ND-ACP: (embryonic cycle 3, RNA in situ); (embryonic stage 2, RNA in situ); 7 more
- salm (spalt major): (embryonic stage 5, RNA in situ) PMID:7905822; (embryonic stage 5, immunohistochemistry) PMID:7905822; 8 more
- Nurf-38: (embryonic stage 15, RNA in situ); (embryonic stage 6, RNA in situ); 20 more
- exd: (embryonic stage 13, RNA in situ) PMID:8104703; (embryonic stage 17, RNA in situ) PMID:8104703; 27 more
- rt: (embryonic stage 10, RNA in situ) PMID:15271988
- CG6340: (embryonic stage 6, RNA in situ); (embryonic stage 10, RNA in situ); 20 more
- CG1529: (embryonic cycle 8, RNA in situ); (embryonic stage 7, RNA in situ); 20 more
- CG10479: (embryonic stage 11, RNA in situ); (embryonic stage 4, RNA in situ); 7 more
- LManII: (embryonic stage 11, RNA in situ); (embryonic stage 9, RNA in situ); 4 more
- Cp7Fc: (oogenesis stage S11, northern) PMID:3091430; (oogenesis stage S12C, northern) PMID:3091430; 6 more
- PGRP-LE: (embryonic stage 2, RNA in situ); (embryonic cycle 3, RNA in situ); 10 more
- Reg-12: (embryonic stage 17, northern) PMID:8749395
- hay: (embryonic stage 11, RNA in situ); (embryonic stage 10, RNA in situ); 16 more
- Sox21b (Sox21b): (embryonic stage 1, RNA in situ); (embryonic cycle 8, RNA in situ); 12 more
- RpS13: (embryonic cycle 4, RNA in situ); (embryonic stage 7, RNA in situ); 20 more
- Uba2: (embryonic stage 9, immunohistochemistry) PMID:11884525; (gastrula stage, RNA in situ) PMID:18755298; 38 more
- ND-39: (embryonic stage 1, RNA in situ); (embryonic cycle 5, RNA in situ); 16 more
- CG5707: (embryonic cycle 7, RNA in situ); (embryonic cycle 4, RNA in situ); 7 more
- mir-6-1: (embryonic stage 5, RNA in situ) PMID:16330759; (embryonic stage 4, in situ reporter) PMID:16249329; 7 more
- atos: (embryonic cycle 5, RNA in situ); (embryonic cycle 7, RNA in situ); 7 more
- CG3630 (uncharacterized protein): (embryonic cycle 3, RNA in situ); (embryonic stage 1, RNA in situ); 7 more
- Map60: (embryonic stage 8, RNA in situ); (embryonic cycle 8, RNA in situ); 14 more
- Chchd2: (embryonic stage 1, RNA in situ); (embryonic stage 4, RNA in situ); 10 more
- Pngl: (embryonic stage 11, RNA in situ); (embryonic cycle 3, RNA in situ); 32 more
- CG14036: (embryonic stage 3, RNA in situ); (embryonic cycle 3, RNA in situ); 7 more
- svp: (embryonic stage 3, RNA in situ); (embryonic stage 2, RNA in situ); 7 more
- btl: (embryonic cycle 5, immunohistochemistry) PMID:10705444; (prepupal stage P3, northern) PMID:1849109; 74 more
- eIF3d1: (embryonic cycle 4, RNA in situ); (embryonic stage 10, RNA in situ); 20 more
- sicily: (embryonic cycle 5, RNA in situ); (embryonic cycle 4, RNA in situ); 7 more
- Hexim: (third instar larval stage, immunohistochemistry) PMID:22379134; (embryonic stage, immunohistochemistry) PMID:22379134
- CG1542: (embryonic stage 3, RNA in situ); (embryonic cycle 3, RNA in situ); 12 more
- GIIIspla2: (embryonic cycle 6, RNA in situ); (embryonic stage 14, RNA in situ); 14 more
- Sec24CD: (embryonic stage 5, RNA in situ); (embryonic stage 7, RNA in situ); 16 more
- CG7656: (embryonic stage 5, RNA in situ); (embryonic stage 3, RNA in situ); 20 more
- ric8a: (embryonic stage 1, RNA in situ); (embryonic cycle 7, RNA in situ); 7 more
- Epp: (embryonic stage 6, RNA in situ); (embryonic cycle 4, RNA in situ); 10 more
- CG15282: (embryonic cycle 8, RNA in situ); (embryonic stage 6, RNA in situ); 12 more
- Hr39 (Hormone receptor-like in 39): (embryonic cycle 4, RNA in situ); (embryonic cycle 6, RNA in situ); 39 more
- Klp67A: (embryonic cycle 6, RNA in situ); (embryonic stage 6, RNA in situ); 14 more
- Claspin: (third instar larval stage, western) PMID:22796626; (embryonic stage 2, western) PMID:22796626; 30 more
- Sec6: (embryonic stage 7, RNA in situ); (embryonic stage 10, RNA in situ); 11 more
- CG17754: (embryonic cycle 4, RNA in situ); (embryonic stage 8, RNA in situ); 11 more
- CG4968: (embryonic stage 12, RNA in situ); (embryonic stage 15, RNA in situ); 20 more
- BEAF-32: (embryonic stage 5, RNA in situ); (embryonic stage 15, RNA in situ); 36 more
- MSBP: (embryonic stage 3, RNA in situ); (embryonic cycle 6, RNA in situ); 10 more
- Sox21a: (embryonic stage 9, RNA in situ); (embryonic cycle 5, RNA in situ); 20 more
- CG4972: (embryonic stage 10, RNA in situ); (embryonic stage 7, RNA in situ); 20 more
- CG8160: (embryonic stage 9, RNA in situ); (embryonic stage 2, RNA in situ); 20 more
- disco: (embryonic cycle 7, RNA in situ); (embryonic cycle 5, RNA in situ); 9 more
- CG9727: (embryonic stage 10, RNA in situ); (embryonic cycle 5, RNA in situ); 20 more
- Wee1: (embryonic stage 4, RNA in situ); (embryonic stage 4, RNA in situ) PMID:8573790; 22 more
- Pal1: (embryonic stage 14, RNA in situ); (embryonic stage 9, RNA in situ); 21 more
- Cpr65Ax1: (embryonic stage 15, RNA in situ); (embryonic stage 3, RNA in situ); 20 more
- CG45263 (uncharacterized protein): (embryonic stage 4, RNA in situ); (embryonic stage 5, RNA in situ); 1 more
- Calx: (embryonic stage 2, RNA in situ) PMID:10545508; (embryonic stage 3, RNA in situ) PMID:10545508; 17 more
- CG15084: (embryonic cycle 7, RNA in situ); (embryonic cycle 5, RNA in situ); 20 more
- Rho1: (embryonic stage 3, RNA in situ); (embryonic stage 1, RNA in situ); 24 more
- wac: (embryonic cycle 5, RNA in situ); (embryonic stage 8, RNA in situ); 16 more
- RPA1: (embryonic stage 3, RNA in situ); (embryonic cycle 8, RNA in situ); 16 more
- CG14626: (embryonic stage 8, RNA in situ); (embryonic cycle 5, RNA in situ); 20 more
- Nubp2: (embryonic cycle 7, RNA in situ); (embryonic cycle 8, RNA in situ); 7 more
- Nab2 (Nuclear polyadenosine RNA-binding 2): (embryonic stage 1, RNA in situ); (embryonic stage 8, RNA in situ); 20 more
- CG8372: (embryonic stage 2, RNA in situ); (embryonic stage 3, RNA in situ); 7 more
- CG6885: (embryonic stage 6, RNA in situ); (embryonic stage 4, RNA in situ); 1 more
- tara: (embryonic stage 14, RNA in situ); (embryonic stage 10, RNA in situ); 6 more
- velo: (embryonic stage 10, RNA in situ); (embryonic stage 14, RNA in situ); 20 more
- Non1: (embryonic stage 11, RNA in situ); (embryonic stage 8, RNA in situ); 20 more
- eIF4A: (prepupal stage P4(i), northern) PMID:14760701; (pharate adult stage P11, northern) PMID:14760701; 67 more
- mrn: (embryonic cycle 8, RNA in situ); (embryonic stage 3, RNA in situ); 7 more
- trbd (trabid): (embryonic stage 3, RNA in situ); (embryonic stage 15, RNA in situ); 11 more
- CG42724: (embryonic stage 5, RNA in situ); (embryonic stage 7, RNA in situ); 20 more
- twin: (embryonic stage 5, RNA in situ); (embryonic cycle 6, RNA in situ); 22 more
- Gprk2: (embryonic cycle 3, northern) PMID:9217001; (embryonic stage 6, northern) PMID:9217001; 13 more
- GstT3: (embryonic cycle 5, RNA in situ); (embryonic cycle 6, RNA in situ); 7 more
- Gyc88E (Guanylyl cyclase at 88E): (prepupal stage, northern) PMID:15159437; (prepupal stage P4(ii), RT-PCR) PMID:15159437; 60 more
- Ets65A: (P-stage, northern) PMID:1577186; (pupal stage P5, northern) PMID:1577186; 42 more
- Kr: (embryonic cycle 14A, immunohistochemistry) PMID:12779448; (embryonic stage 5, RNA in situ) PMID:2114978; 31 more
- asRNA:CR44275: (embryonic stage, RT-PCR) PMID:28343963
- fal: (embryonic cycle 4, RNA in situ); (embryonic stage 4, RNA in situ); 10 more
- Hsp27: (embryonic cycle 5, RNA in situ); (embryonic stage 1, RNA in situ); 8 more
- PlexA: (embryonic stage 5, RNA in situ) PMID:9875845; (embryonic cycle 5, RNA in situ) PMID:9875845; 12 more
- Hsp83 (Heat shock protein 83): (blastoderm stage, northern) PMID:15723788; (embryonic cycle 3, RNA in situ); 24 more
- Fic: (embryonic cycle 6, RNA in situ); (embryonic stage 2, RNA in situ); 7 more
- CG11134: (embryonic stage 3, RNA in situ); (embryonic stage 4, RNA in situ); 16 more
- woc: (embryonic stage 12, RNA in situ); (embryonic stage 6, RNA in situ); 21 more
- H15: (embryonic cycle 6, RNA in situ); (embryonic stage 2, RNA in situ); 10 more
- mRpL10: (embryonic stage 6, RNA in situ); (embryonic cycle 6, RNA in situ); 10 more
- dpn: (embryonic cycle 13, immunohistochemistry) PMID:1427077; (embryonic cycle 13, transcript expression) PMID:1427077; 8 more
- Itpr: (blastoderm stage, northern) PMID:1338312; (embryonic cycle 5, northern) PMID:1338312; 22 more
- CG10209 (uncharacterized protein): (embryonic cycle 3, RNA in situ); (embryonic stage 7, RNA in situ); 12 more
- bisc: (embryonic cycle 4, RNA in situ); (embryonic stage 2, RNA in situ); 20 more
- CG9123 (uncharacterized protein): (embryonic stage 9, RNA in situ); (embryonic stage 3, RNA in situ); 20 more
- CG7546: (embryonic stage 4, RNA in situ); (embryonic stage 2, RNA in situ); 20 more
- Tsp74F: (embryonic stage 6, RNA in situ); (embryonic stage 1, RNA in situ); 10 more
- Tre1: (embryonic stage 4, RNA in situ); (embryonic cycle 8, RNA in situ); 11 more
- CG12863: (embryonic cycle 6, RNA in situ); (embryonic stage 1, RNA in situ); 10 more
- JMJD4 (Jumonji domain containing 4): (embryonic stage 3, RNA in situ); (embryonic cycle 3, RNA in situ); 7 more
- Dyrk2: (embryonic stage 6, RNA in situ); (embryonic cycle 8, RNA in situ); 20 more
- CG5742: (embryonic stage 3, RNA in situ); (embryonic stage 2, RNA in situ); 20 more
- Rcd1: (embryonic stage 2, RNA in situ); (embryonic stage 11, RNA in situ); 20 more
- CG4511: (embryonic stage 2, RNA in situ); (embryonic stage 14, RNA in situ); 20 more
- Kaz: (embryonic stage 7, RNA in situ); (embryonic stage 4, RNA in situ); 14 more
- RpL7: (embryonic stage 2, RNA in situ); (embryonic cycle 8, RNA in situ); 20 more
- Ptx1: (embryonic stage 4, RNA in situ) PMID:9431811
- koi: (embryonic stage 2, RNA in situ); (embryonic stage 1, RNA in situ); 20 more
- nau: (embryonic stage 13, in situ reporter) PMID:1902570; (embryonic stage 14, immunohistochemistry) PMID:1902570; 14 more
- pbl: (embryonic stage 1, RNA in situ) PMID:10640710; (embryonic stage 9, northern) PMID:10640710; 40 more
- CG17328 (uncharacterized protein): (embryonic stage 6, RNA in situ); (embryonic stage 13, RNA in situ); 20 more
- tup: (embryonic cycle 7, RNA in situ); (embryonic cycle 4, RNA in situ); 7 more
- DAT: (pharate adult stage P12(i), RT-PCR) PMID:11125028; (embryonic stage 2, RT-PCR) PMID:11125028; 57 more
- COX7B: (embryonic stage 13, RNA in situ); (embryonic stage 10, RNA in situ); 20 more
- SdhC: (embryonic stage 14, RNA in situ); (embryonic stage, RNA in situ) PMID:17854771; 21 more
- CG33557: (embryonic stage 9, immunohistochemistry) PMID:11404084
- FucT6: (embryonic stage 8, RNA in situ); (embryonic stage 4, RNA in situ); 16 more
- BoYb (Brother of Yb): (embryonic cycle 3, RNA in situ); (embryonic cycle 5, RNA in situ); 10 more
- Panx: (embryonic cycle 7, RNA in situ); (embryonic stage 4, RNA in situ); 10 more
- NetB: (embryonic stage 10, RNA in situ); (embryonic stage 9, RNA in situ)
- Atg14: (embryonic stage 15, RNA in situ); (embryonic stage 10, RNA in situ); 20 more
- CG7394: (embryonic stage 14, RNA in situ); (embryonic stage 12, RNA in situ); 20 more
- CG1354: (embryonic stage 2, RNA in situ); (embryonic stage 14, RNA in situ); 20 more
- luna: (embryonic stage 2, RNA in situ); (embryonic cycle 7, RNA in situ); 20 more
- CG11593: (embryonic cycle 3, RNA in situ); (embryonic cycle 7, RNA in situ); 20 more
- mir-281-1: (pharate adult stage P10, RT-PCR) PMID:19073139; (embryonic stage 5, RNA in situ) PMID:16330759; 18 more
- krz: (embryonic stage 12, RNA in situ); (embryonic cycle 4, northern) PMID:10880488; 38 more
- CG15706: (embryonic cycle 5, RNA in situ); (embryonic stage 14, RNA in situ); 20 more
- CG6565: (embryonic cycle 4, RNA in situ); (embryonic stage 3, RNA in situ); 7 more
- scra: (embryonic stage 5, RNA in situ); (embryonic stage 7, RNA in situ); 16 more
- RluA-2: (embryonic stage 16, RNA in situ) PMID:21671225; (embryonic stage 15, RNA in situ) PMID:21671225; 2 more
- RNaseZ: (embryonic cycle 5, RNA in situ) PMID:23867108; (embryonic stage 3, RNA in situ) PMID:23867108; 7 more
- Paris: (embryonic cycle 3, RNA in situ); (embryonic cycle 7, RNA in situ); 10 more
- CG3663: (embryonic stage 5, RNA in situ); (embryonic cycle 4, RNA in situ); 20 more
- Tis11: (embryonic cycle 5, northern) PMID:7936658; (embryonic cycle 3, northern) PMID:7936658; 12 more
- Tbp: (embryonic stage 3, RNA in situ); (embryonic cycle 3, RNA in situ); 10 more
- shps: (embryonic stage 5, RNA in situ); (embryonic stage 1, RNA in situ); 16 more
- lncRNA:CR46451: (embryonic stage 5, RNA in situ) PMID:30393032
- Bsg: (embryonic cycle 4, RNA in situ); (embryonic stage 5, RNA in situ); 20 more
- ed: (embryonic stage 2, RNA in situ); (embryonic stage 7, RNA in situ); 16 more
- wek: (embryonic stage 6, RNA in situ); (embryonic cycle 7, RNA in situ); 16 more
- Mul1 (Mitochondrial E3 ubiquitin protein ligase 1): (embryonic cycle 3, RNA in situ); (embryonic stage 3, RNA in situ); 10 more
- holn1: (embryonic stage 6, RNA in situ) PMID:22140578; (extended germ band stage, RNA in situ) PMID:22140578; 16 more
- dlp: (embryonic stage 5, RNA in situ) PMID:11091094; (pharate adult stage P12(i), northern) PMID:11091094; 60 more
- PH4alphaEFB: (embryonic stage 9, RNA in situ); (embryonic stage 10, RNA in situ); 2 more
- Sulf1: (embryonic cycle 6, RNA in situ); (embryonic stage 6, RNA in situ); 14 more
- egl: (embryonic cycle 3, RNA in situ); (embryonic cycle 7, RNA in situ); 9 more
- alpha-Est4: (day 5 of adulthood, northern) PMID:12974951; (third instar larval stage, northern) PMID:12974951; 3 more
- sxc: (embryonic stage 13, RNA in situ); (embryonic stage 9, RNA in situ); 20 more
- CG8159: (embryonic cycle 5, RNA in situ); (embryonic stage 1, RNA in situ); 7 more
- CG10344 (uncharacterized protein): (embryonic stage 3, RNA in situ); (embryonic cycle 8, RNA in situ); 7 more
- CG12106: (embryonic stage 5, RNA in situ); (embryonic stage 4, RNA in situ); 10 more
- mid: (embryonic stage 8, RNA in situ); (embryonic stage 12, RNA in situ); 12 more
- Hmt-1: (embryonic cycle 7, RNA in situ); (embryonic stage 3, RNA in situ); 7 more
- CG8112: (embryonic stage 1, RNA in situ); (embryonic stage 3, RNA in situ); 7 more
- swa: (embryonic stage 6, RNA in situ); (embryonic stage 1, northern) PMID:3145902; 21 more
- Ptp99A: (embryonic stage 8, northern) PMID:1657402; (embryonic stage 3, northern) PMID:1657402; 28 more
- G9a (G9a): (embryonic stage 7, RNA in situ); (adult stage, RT-PCR) PMID:20002223; 21 more
- Rat1: (embryonic stage 12, RNA in situ); (embryonic stage 10, RNA in situ); 16 more
- Usp12-46: (embryonic stage 14, RNA in situ); (embryonic stage 13, RNA in situ); 20 more
- CG7115: (embryonic stage 2, RNA in situ); (embryonic stage 3, RNA in situ); 7 more
- janB: (pharate adult stage P10, northern) PMID:2503707; (prepupal stage P1, northern) PMID:2503707; 29 more
- bin: (third instar - uncleared gut stage, RT-PCR) PMID:11804790; (embryonic cycle 7, RNA in situ); 99 more
- Ufc1: (embryonic stage 2, RNA in situ); (embryonic stage 5, RNA in situ); 16 more
- pug: (embryonic stage 8, RNA in situ); (embryonic cycle 7, RNA in situ); 12 more
- CG13937: (embryonic cycle 3, RNA in situ); (embryonic cycle 6, RNA in situ); 10 more
- RhoBTB: (embryonic stage 3, RNA in situ); (embryonic stage 6, RNA in situ); 14 more
- CG4572: (embryonic cycle 5, RNA in situ); (embryonic cycle 6, RNA in situ); 10 more
- mad2: (embryonic stage 4, RNA in situ); (embryonic stage 3, RNA in situ); 12 more
